Organism: Mus musculus
Source: DoRothEA, low-confidence levels D and E
Confidence scale: A (highest, curated) to E (lowest, predicted from motifs or co-expression)

Confidence E, positive mode of regulation (142):
Ift70a1, Primpol, Casp8ap2, Fam47e, Lias, Skida1, Zfp420, Lyrm7, Zfp78, Akap3, Brox, Vps50, Arv1, Ptcd2, Ptgr3, Rnf170, Cetn3, Igf1r, Abhd10, Hfe, Mblac2, Mppe1, Lancl1, Impact, Dusp19,
C2cd5, Efcab11, Spg11, Crot, Sirt5, Zfp623, Nicn1, Zfp457, Zfp607b, Mtnap1, Irak1bp1, Zfp738, Togaram1, Dus4l, Triqk, Slc24a1, Trmt1l, Usf3, Hdhd2, Isca2, Etfbkmt, Orc4, Zfp62, Nudt6, Synj2bp,
Aasdh, Nubpl, Tmem232, Rpap2, Eri2, Tmem144, Zbtb14, Ehhadh, Ift70a2, Senp8, Mtres1, Zfp850, Kbtbd7, Map10, Haus3, Tfcp2, Cxxc4, Osgepl1, Nvl, Asf1a, Zfp626, Tnrc6b, Wdr31, Nudt12, Zfp59,
Sall2, Kdm4a, Smarca2, Slc12a6, Ermardl2, Cep192, Rsph3b, Carf, Dema1, Napepld, Bbs10, Zfp606, Zmym4, Dpy19l4, Slc35e3, Dis3l, Thnsl1, Mapkapk2, Zfp953, Bkgd, Zfp595, Slx4ip, Pxmp4, Zfp30, Nudt13,
Rsph3a, Usp51, Tceanc2, Yipf4, Wdr5b, Ipp, 5730455P16Rik, Rmi1, Dbt, Atf7ip, Scrn3, Msh2, Zfp607a, Lhx4, Zfp14, Rnf180, Mettl15, Zfp974, Ermard, Pigv, Krit1, Pex12, Smc2, Setdb2, Zmym1,
Erlin2, Vps52, Pter, Ift70b, Krcc1, Pcbd2, Zfp60, L2hgdh, Pla2g12a, Zmynd12, Dhfr, Efcab7, Kbtbd6, Mrps14, Ntpcr, Gopc, Cbr4

Transcription factor: Zfp455 (zinc finger protein 455)
